Organism: Caenorhabditis elegans
Source: Alliance of Genome Resources curated wild-type expression

Genes expressed here (38):
- ceh-58 (Homeobox domain-containing protein): (L4 larva Ce, expression assay) PMID:32814896
- nmgp-1 (Neuronal Membrane GlycoProtein): (adult hermaphrodite Ce, in situ reporter) PMID:34816431
- unc-8 (Degenerin unc-8): (Nematoda Life Stage, in situ reporter) PMID:33378642
- ceh-88 (Homeobox domain-containing protein): (L4 larva Ce, in situ reporter) PMID:32814896
- crim-1 (Cysteine-rich motor neuron 1 protein;Cysteine-rich motor neuron 1 protein-like): (Nematoda Life Stage, in situ reporter) PMID:17869238
- ceh-100 (Homeobox domain-containing protein): (L4 larva Ce, expression assay) PMID:32814896
- cnd-1 (Neurogenic differentiation factor 1): (Nematoda Life Stage, in situ reporter) PMID:32601060
- ceh-20 (Homeobox protein ceh-20): (L4 larva Ce, expression assay) PMID:32814896
- dbl-1 (Protein dbl-1): (Nematoda Life Stage, in situ reporter) PMID:9847238
- ceh-41 (Homeobox domain-containing protein): (L4 larva Ce, in situ reporter) PMID:32814896
- ceh-44 (Homeobox protein cut-like ceh-44): (L4 larva Ce, expression assay) PMID:32814896
- unc-17 (Vesicular acetylcholine transporter unc-17): (Nematoda Life Stage, in situ reporter) PMID:26705699
- ceh-48 (One cut domain family member): (L4 larva Ce, in situ reporter) PMID:32814896
- ceh-38 (Homeobox protein ceh-38;One cut domain family member): (L4 larva Ce, in situ reporter) PMID:32814896
- exc-7 (RRM domain-containing protein): (newly molted young adult hermaphrodite Ce, expression assay) PMID:32550450
- lin-41 (Protein lin-41): (Nematoda Life Stage, expression assay) PMID:35622497
- unc-129 (BMP-like protein unc-129): (larva Ce, in situ reporter) PMID:28677525; (adult Ce, in situ reporter) PMID:28677525; 2 more
- unc-4 (Homeobox protein unc-4): (L4 larva Ce, expression assay) PMID:32814896
- ceh-74 (Homeobox domain-containing protein): (L4 larva Ce, in situ reporter) PMID:32814896
- unc-53 (Adapter protein unc-53;Calponin-homology (CH) domain-containing protein): (Nematoda Life Stage, in situ reporter) PMID:12091307
- ceh-21 (Homeobox protein ceh-21): (L4 larva Ce, in situ reporter) PMID:32814896
- ceh-30 (Homeobox protein ceh-30): (L4 larva Ce, in situ reporter) PMID:32814896
- cfi-1 (AT-rich interactive domain-containing protein cfi-1): (Nematoda Life Stage, in situ reporter) PMID:28677525
- zfh-2 (Zinc Finger and Homeobox;Zinc finger homeobox protein 4;Zinc finger protein): (L4 larva Ce, expression assay) PMID:32814896
- lin-39 (Homeobox protein lin-39): (Nematoda Life Stage, in situ reporter) PMID:35226663; (L4 larva Ce, in situ reporter) PMID:32814896; 1 more
- unc-3 (Transcription factor unc-3): (Nematoda Life Stage, expression assay) PMID:31902393
- coq-8 (Atypical kinase coq-8, mitochondrial): (Nematoda Life Stage, in situ reporter) PMID:16412698
- nsy-7 (Transcription factor nsy-7): (L4 larva Ce, in situ reporter) PMID:32814896
- mab-5 (Homeobox protein mab-5): (Nematoda Life Stage, in situ reporter) PMID:35226663
- ceh-82 (Homeobox domain-containing protein): (L4 larva Ce, in situ reporter) PMID:32814896
- ceh-39 (Homeobox protein ceh-39): (L4 larva Ce, in situ reporter) PMID:32814896
- ceh-89 (Homeodomain-only protein): (L4 larva Ce, expression assay) PMID:32814896
- ceh-18 (Homeobox protein ceh-18;POU domain protein): (L4 larva Ce, in situ reporter) PMID:32814896
- cho-1 (High-affinity choline transporter 1): (Nematoda Life Stage, in situ reporter) PMID:26705699
- ceh-13 (Homeobox protein ceh-13): (L4 larva Ce, in situ reporter) PMID:32814896
- ace-2 (Carboxylic ester hydrolase): (Nematoda Life Stage, in situ reporter) PMID:26705699
- unc-62 (Homeobox protein unc-62): (L4 larva Ce, in situ reporter) PMID:32814896
- acr-2 (Acetylcholine receptor subunit beta-type acr-2): (Nematoda Life Stage, in situ reporter) PMID:33378642

Structure: DA4
Ventral cord motor neurons, innervate dorsal muscles
Identifier: WBbt:0004865
Parent terms: is a DA neuron; is a ventral cord neuron
